regulation of synaptic vesicle transport (GO:1902803)
Homo sapiens, miEAA, GO Annotations indirect mature

microRNAs (19):
hsa-miR-1303, hsa-miR-181a-5p, hsa-miR-193b-5p, hsa-miR-19a-3p, hsa-miR-19b-3p, hsa-miR-205-5p, hsa-miR-26b-5p, hsa-miR-27a-3p, hsa-miR-27b-3p, hsa-miR-3187-3p, hsa-miR-335-5p, hsa-miR-4435, hsa-miR-4701-5p, hsa-miR-4755-3p, hsa-miR-483-5p, hsa-miR-548s, hsa-miR-582-3p, hsa-miR-582-5p, hsa-miR-588
